myocardial precursor
Danio rerio, FishEnrichr library Anatomy GeneRIF

Set type: genes linked to the term through PubMed papers that mention both

Genes (13):
yap1 cdx4 gna13b wwtr1 itga5 grk3 192346 s1pr2 grk5 snai1b spns2 fn1a tac1
